Organism: Homo sapiens
Source: Harmonizome dataset JASPAR Predicted Human Transcription Factor Targets 2025
Set type: transcription factor
Association: target gene-transcription factor associations predicted using known transcription factor binding site motifs
Measurement: association by computational motif search

Genes (2500):
CDC42EP5, GMEB2, AFDN, CACNG6, PRR20E, KLK6, CALY, ITIH5, H4C15, KYAT1, TMC4, KCNN4, CLSTN1, SLC25A23, ZBED1, DHRSX, KCP, NTF4, HID1, EPPK1, CNKSR3, COX6B2, CARS1, FUT1, FGF21,
RAB40B, KCNH8, LYNX1-SLURP2, SPTB, H2AC11, B4GALNT4, VPS37B, SUMO2, H3C7, GET4, VDR, RFPL3, CT45A8, UBE2M, CHD6, P2RY8, PCGF3, PCBD1, SHC2, ANP32A, LOC102724428, PABPC1L2B, RICTOR, DACT2, ARHGAP39,
RBM24, VPS4A, RET, GATD1, UBL4A, PER3, CORIN, SLC26A1, BOLA2B, MYL9, IFT25, HES7, UBE2G1, LCN6, MMP24, RNASEH1, MERTK, CDC34, ALS2CL, LYNX1, DIP2C, HELZ2, CDH15, MYDGF, CCHCR1,
CASTOR1, ATG16L2, TNIP2, SPNS1, COG1, CTDSPL, DBN1, HSD17B14, PRRT4, FMNL3, SLIT3, KCND3, MTA2, SLC9D1, R3HDM4, KRABD3, CERS1, FDXR, RPRML, TRIM33, MAPRE2, SPDYE10, KLHL26, GNG7, PDGFA,
LRRC42, RORA, VAMP3, BID, TELO2, PRDM5, APEH, FSTL1, GNG4, TNNI3, MAP4K3, MCM7, DSC3, PDS5A, TVP23C-CDRT4, MELTF, DDX6, COMMD7, FZR1, CAMKV, TANGO2, ARVCF, EPHA7, ATG3, ASPG,
PPY, SCRN2, ASAP2, CEP104, GPC1, TSPY10, RNF103-CHMP3, TCF19, CDKN2A, VPS4B, SYCE1, UTF1, IZUMO4, ANXA8L1, NPY4R2, RAB11FIP3, IRX4, RPH3AL, EXPH5, LRRC75B, IRF3, ZFHX2, THTPA, BTG1, SPC24,
FKBP6, ALOX12, PRDM12, ARL3, SFXN2, IRF7, ANHX, CCT5, ATPSCKMT, SCAMP5, SIVA1, IL4I1, GAL3ST3, LRRC71, PLAG1, TSEN34, CRLF1, MAP3K9, MRPL39, NAT9, SLC38A12, DDN, FBXO46, CYTH3, GLIS1,
SRGAP2, LRFN1, TRIM46, IL11, PRICKLE2, KCNC1, DSTYK, RUMY1, PAK1IP1, CBFA2T3, CHRAC1, EPHB3, FRRS1L, MEIKIN, TMSB15C, MYO1E, CSNK2A2, UNC13D, LGALS7B, KCNH4, MBOAT7, FHOD1, SDCCAG8, STK32A, EML5,
TBCD, TSPAN2, RNF212, MYCBP2, KDM5B, CDON, DNM1, MTMR12, NDUFA2, NR4A3, AFAP1L2, RASSF3, HACL2, PUM1, USP12, FLRT2, BEX2, PTPMT1, SLC41A1, MYLK, LPAR1, DNM1L, ARGLU1, ADGRB3, AEBP1,
SCGB1C2, ACKR2, HIGD1A, OSBPL8, ATOSB, CD99, KIAA0319L, KLHL21, DNAJA4, MAGOHB, IRF4, SFMBT1, ADGRL1, CNMD, POLR2J3, MYO19, KLHL18, CPAMD8, CT45A7, DHCR24, EPS8L1, MSL2, MAP1LC3B, TMEM41A, DDOST,
EFS, AGAP1, MYBBP1A, DPYSL4, DFFB, ADI1, MEGF8, POLR2E, FOXRED2, CCT6B, MAD2L2, SAR1A, PHGDH, PLCH1, LLGL2, DND1, ATL2, KDM6B, AFAP1, CES2, CIAO2B, MAFG, CHRFAM7A, EIF2A, LRRC10B,
UBE2L6, ERLN, ABLIM2, FBL, COIL, RBFOX2, PRKAR1B, TLCD3A, BAMBI, TRIM50, BAHD1, RASA4, RASA4B, KCNK17, SSR4, SNUPN, TOP6BL, ANKRD44, MAP3K6, MRPL30, JAZF1, TPPP, PRKACB, TMEM169, CXXC1,
CTAG2, RBM8A, TMEM59L, DICER1, GGT1, RAPSN, ACLY, ODAD4, SCO2, AXIN1, PAX8, PGP, NADK2, MIEN1, PTPRM, FRMD4B, URGCP-MRPS24, GPR139, SEPTIN6, PPIL6, WNT10A, RPL7A, MED22, PRKAA2, PLPP3,
CLEC14A, PPM1F, CPNE7, NAGA, SOX12, BTC, CHTF8, DERPC, SP100, SLC12A8, SERTAD1, HMGCL, AP1B1, MAGEA9B, FOS, PSME4, SLC32A1, CORO7-PAM16, MASP2, COASY, NCDN, MAP2K3, PROC, GALE, DNAJC27,
NRXN2, RUFY2, LMNB2, RAMP3, GPR176, ATG9B, TAOK3, RPL10A, SGSH, POLGARF, KIAA1755, GPR143, SHROOM2, SAMD11, UFC1, TMBIM6, BLTP2, SLC43A2, CRB3, TRIR, REXO1, RASGRP1, SEC14L2, FBXL17, SPRED3,
SMPD3, BIK, TBXA2R, GALR2, PXDN, RIPPLY3, FAM162B, BCAR3, HDHD3, UBXN7, CITED4, MKI67, ELP5, CAMSAP1, ZNF77, DYM, PYY, TMEM132C, LMBR1, MTCH1, FXYD6-FXYD2, RBBP7, CD164L2, ALYREF, TMEM187,
WNT3A, ANPEP, MTCL2, OXTR, EYA3, MYO9B, SYT7, DCUN1D2, SKOR2, NUP62, TSEN54, SND1, CWC22, RAB23, RNF24, CCNK, SETD3, APBA3, CHKB, SF3B4, AK8, NTN5, SLFN11, CCNI, SLC2A1,
ITGA5, PLD5, TLCD2, SBNO2, MOV10L1, HMGB2, DRC5, GTPBP3, TRMT2A, TMEM243, PRICKLE1, ERCC2, GGNBP2, CKM, QRFPR, NKAIN2, MKNK1, MOB3C, NXPH4, AOC3, NFRKB, SHD, JPH1, PITX2, BATF3,
ZNF777, UQCR11, CPSF7, SDHAF2, LRRC8A, TUBA4B, RARRES2, SPAG9, BCORL1, FOXA1, SLC30A1, CDKL5, RAX, EP400, LEPROT, LLGL1, EIF2B5, AURKAIP1, SCML2, SLC75A1, LARP4B, RAB3B, POTEF, SP8, CST3,
ABCA5, SIGIRR, YES1, GPR75-ASB3, GPR75, YBX2, TBC1D9B, MAGEA2B, MACROD1, PPP1R1B, PHPT1, CLASP1, GBX1, KIAA0753, TXNDC17, RASAL3, EGFLAM, MYH9, SGCB, FLRT1, KIAA1328, POFUT3, ADAMTS16, INSM1, SIX2,
HAGH, FAHD1, SPTAN1, COXFA4, CHRM1, SNAI1, CHDH, PTGES2, ZNF335, NUDT16, SLC25A2, CERK, TCF7L2, SH3GLB2, HOXC6, ZBTB7C, DPCD, PIGU, C1QL3, KANSL1, TAF1C, PLEKHA2, STX5, SMCO4, SLC6A20,
TRIM3, LY75-CD302, NOTCH3, XPO7, KRTAP5-11, FLT4, KRIT1, MBOAT2, FZD7, ZBTB22, TPR, ODR4, GDNF, TRIO, FREM3, CDCP1, UBAC1, ZNF496, RPL15, P4HB, APP, CALCB, PAOX, USP35, KCTD21,
LRIF1, A3GALT2, TMEM175, GAK, PDZD2, GMPPA, CLDN7, TGOLN2, KCNC3, BNC2, KLF10, ZNF845, RMDN3, SPACA1, ASAH1, RGS9BP, MORF4L1, SZRD1, FSTL4, VASH1, ACO2, PLD6, KAT5, ZNF480, CYB5R3,
MECR, HNRNPL, DSEL, TUT7, ANKRD36, SYT6, BRD9, TRIP13, GJB2, SYT12, CLIP1, SHMT1, DYNC2I2, ATP9A, ACP5, POLK, HPN, UXT, ZNF891, ZNF10, ANKRD35, FAM131A, MOSPD3, NUDT10, SDHB,
HDDC3, FSTL3, GRIFIN, ANKLE2, LAMP1, ILF2, BOLL, GMNN, HSF4, ZNF558, MBD3L1, SPTBN2, TMPRSS9, SCIMP, SURF1, SURF2, INO80, MED19, NXF2, PIP4P1, PXDC1, MTHFD1, TMIE, DOT1L, NPRL2,
NME3, NOTCH2NLB, TMEM120A, MED15, SELENOV, TXNDC5, PPP1R15A, MSANTD3-TMEFF1, EPS15L1, NKX2-6, FGD5, OPCML, GPRIN1, SBDS, HAO2, ST20-MTHFS, PBK, FIGNL2, TMEM87B, NTAQ1, HELT, RYR1, ARL4C, SEPTIN11, GATAD2A,
OCIAD2, APBB1, SYCE2, SLC25A6, NAPSA, PPP2R2C, TLE6, ZNF668, MAP4, TMEM11, GPR6, TMEM134, TIMM44, FAM237A, DEGS2, ADAMTS1, ANKRD10, NDUFB7, KDELR2, ELMO3, POLR1B, DOLPP1, USHBP1, SGSM1, PTBP3,
LAMA5, PCMTD1, CNBP, TPSG1, PDZD8, MYCBPAP, CYP11A1, SOX8, LMF1, DNHD1, PRX, NUDT11, LRRC72, FAM53B, BMP2K, CCDC40, UBE3C, PRDM6, UQCC1, SEMA3G, PAQR8, ETNK2, LRRC56, GDPGP1, LARGE1,
INO80E, TMEM141, DFFA, ZNF605, CHFR, RABGEF1, SCART1, CORT, MLKL, DHRS1, INPP4B, GPC4, CD47, HLA-E, PIP4K2A, CUX2, RPL37A, TOMM20, SDHAF1, PNKD, MOGAT3, DGCR8, MAP3K2, BIN2, STMP1,
PRR22, PLK5, KIAA0586, ENGASE, IGSF8, PRR14, CDC42EP4, LYSMD4, PXMP2, POLE, RAB1B, SPRN, SHB, KRT75, ADGRB1, HAPLN3, ZNF329, CTAG1B, ANKRD50, TXNDC11, CLDN23, XRCC3, ZFYVE21, DOCK7, NEURL4,
ELOVL5, DIO3, SCML1, NWD2, SPG7, ANKRD11, PHLDB3, TMEM215, WASL, NDST1, HNF1B, ZNF626, CILP2, POLR1D, DECR2, GAD2, KBTBD3, PINLYP, CHSY3, FOXI2, CDC123, SAT2, CTSD, ZNF569, ASXL1,
FOXK2, SPCS1, TASOR, PBX4, BTN3A3, PHF19, NUDT1, MRM2, PFN4, COLEC12, SCAPER, LYZL6, WDR1, PLEKHH3, EN2, SPATA2L, POFUT2, SLTM, LTK, KAT6A, TMEM65, NFAM1, ACYP2, GRIK4, FAM156A,
ANKRD36B, IVNS1ABP, HSF5, RSAD2, MYBPC2, TRAF7, DNPH1, KRTCAP2, GRK7, POLL, UBALD1, PAX7, LHX3, HNRNPA2B1, HMG20B, ATP2A3, MEIOC, MMP23B, PARP6, MOB1A, EXOSC4, PSPC1, LPAR2, ARHGEF15, GRTP1,
CYP7B1, FUOM, RUMY2, DCTN1, ADAMTS20, HSCB, NAA50, ATP6V1A, CDR2L, RNF152, SUSD2, AIPL1, SLC33A2, COL26A1, BBS9, ANKRD34B, STAC2, ARFGEF2, SP4, DOC2B, DAZ2, MAP4K2, NBPF3, PLA2G10, PLPP5,
CRTAC1, NKX2-8, DIPK1B, HYI, PTPDC1, MTM1, SH3BGRL2, ATAD2, OTULIN, FAM3B, CELSR3, ARAP2, CD24, NANS, HOMER3, ABR, DAZ4, SPMIP5, ALG6, LONP1, PRKD2, ADCY2, GTPBP6, KMT2D, PPP1R2,
RPP25, ZBTB2, ENO1, ZCCHC2, TMEM229B, PDLIM3, RCAN2, TMEM271, GADD45G, VCF2, HGH1, RAB17, TSSK3, POM121C, TUSC2, RIMS2, MACROH2A1, SNRNP35, HSPE1-MOB4, HSPE1, ZNF473, PSMC6, AP4B1, CYBA, MAGED4,
MOB3A, SDC4, AP1S1, SATB2, NRSN1, CARD10, SMARCD2, IFNLR1, DOCK10, GTPBP4, SHISA6, FES, HTR7, KRT18, GRID1, LAMA1, MMP17, DCHS1, PCDH8, TOX2, ZYX, HOXA7, WNT6, SULT4A1, GYS1,
RUVBL2, MXD3, GKN1, NUCKS1, RGS17, ENOX1, HEYL, ARHGAP28, MCRIP1, KIAA1549, FADS6, DPP9, LRIG3, USP36, NECTIN1, SH2D2A, RNF141, TTLL12, MARK3, RIN1, BCOR, BRD1, UNKL, ILF3, CBX6,
NFATC1, SH3RF3, SCNN1G, RFFL, MMACHC, PPP1R3B, MAD1L1, ARHGEF7, CPEB1, CD164, PBX1, SLC41A2, PTP4A3, MEGF10, EWSR1, PHC2, RCOR1, ZBTB18, SH3PXD2B, NHP2, SLC4A8, CRYL1, MRTFB, TM9SF2, CPSF3,
ALDH3B1, FSD1, SP9, SKA2, GRIN2C, CDK4, CBLN1, MAPRE3, PYM1, SAMD4A, TPST1, DNAH12, NKX2-4, ATG101, HS3ST1, TPGS1, FOXF2, TMEM25, ABHD8, R3HDM2, SLCO3A1, NPHS2, MFSD12, ZNF121, ESYT2,
HINT2, HLA-C, COX19, CRAMP1, ARTN, CASP8AP2, UPB1, NAT8, SRSF1, CHST15, MAPK8IP2, UTP23, TMEM132A, GGN, RNASEH2A, POMC, SPOUT1, ZNF596, PAICS, CCNQ, SEMA6B, CIC, SLC25A22, CSRNP2, MAGI3,
ACSL6, LRP2, AJUBA, CALM2, PPP3CA, ATP11B, TTC27, ANKRD36C, SHISAL1, MOB2, AGK, ASDURF, ARID4B, PRKCE, PYDC1, TARM1, C1D, ZFP82, PPP2R5E, ROGDI, TBX1, RASGRF1, DDHD1, DRAM1, HLA-DOA,
EIF2S2, RIMS3, PRNP, LMTK3, FXYD7, CCDC110, ZNF260, SEC31A, COPG2, NLRP5, SLC6A4, DHRS3, PPP1R1A, NDUFAB1, PSMA7, FICD, ENSA, CARMIL2, P2RX2, PEX11A, WDR93, MYL5, BPIFB1, GSR, SGCE,
NIFK, UBIAD1, FAM9A, NR2C2AP, TTC34, CPLX1, HIBCH, PPP4R1, HCRTR1, ELL2, GRID2, DGCR6L, DENND2B, LAMP2, MATN3, ITGB2, EIF4A3, HAUS8, ZNF318, NDUFAF4, PIK3R2, SAMD10, TMEM267, LBX1, CCDC194,
BBS1, PITRM1, EPN1, NLGN4Y, ANKRD28, ARHGEF39, SIM2, ESAM, DHX15, OR56A1, PSTK, ZNF655, EHD4, GNPDA1, TEAD2, AKAP8, KCNQ4, VSX2, RANBP9, LRRC3C, ERO1B, PIGL, TLL2, ADAM23, CDC25A,
UBE2W, RGL3, PPA1, POLR2J2, KDM1B, TPMT, MORC4, HDAC7, ENDOU, SLC29A4, CYB561, PLIN4, TMEM114, SSRP1, FOSL1, ZNF676, SLPI, HEG1, CCKBR, NOP2, PNMA5, RBFA, CPNE2, MCF2L, PHF2,
SLC18A2, TMC6, STON1-GTF2A1L, SALL1, EIF4E1B, SNCB, GSC2, MYO1D, DPPA5, DENND2D, ZFAT, WNT7B, UBTD2, DPEP3, CEP170, PRELID1, CELF1, NAGS, NUP43, RAB24, POGZ, DTNB, MXI1, ZMYM4, PPIP5K1,
FXYD5, GPRIN2, MAMSTR, DENND2C, ALPL, DUSP12, TMSB4X, CACNG3, CHST13, CPT1C, ST6GALNAC2, SDK1, DLK1, ZFPM1, NRAS, MRPS15, STPG3, ANKIB1, PACSIN2, CBLN4, ATRN, ALG2, SEC61B, TPBGL, RIPK2,
ARL15, MDGA1, ZNF415, NUMB, ZNF572, GRIP2, CT45A10, SESN1, CEP57L1, FAM193A, AMIGO2, MYZAP, GNPNAT1, ZNF322, PCNX2, POP5, COXFA4L2, PRKAG2, C5, CNTRL, PDCD7, GRHL1, MTUS1, CACNA2D1, SNX4,
LGALS3, CCM2, ADAM33, DNAAF11, PKDCC, TAF1A, H2BC4, ABLIM3, ADAMTS7, RNF225, ZDHHC20, TULP1, MTSS1, GRIPAP1, CHCT1, SAMM50, SIGLEC10, NUAK1, NEIL2, COX7A1, PLXNC1, WDR19, SOAT2, B4GALNT3, LRIG1,
AUH, ING4, TAF11L7, GSTT2, CDC20B, PMF1-BGLAP, SERGEF, RRS1, DNASE2, CWH43, TNS3, NACC2, SERP1, SELENOT, PIGA, SLC2A14, IGFBP6, SGPP2, C1QTNF8, SPTLC2, ZNF185, DLEU7, PACC1, ELAVL3, AP4M1,
EGR1, KLK15, EFEMP2, MRPL49, FAU, LUZP1, SELENOK, MRPS34, PIGO, SOCS3, TMEM116, SEL1L3, SYT15, TPGS2, HOXB9, RELL1, TBPL1, IKZF2, APCDD1L, DRGX, TPRA1, SLC17A7, MXD4, CFAP141, USP24,
PFN1, TRPT1, PGAM4, STAU2, LRRC3B, PPM1N, WASHC1, AUTS2, RCC2, SEC14L5, PCSK4, DNAJC14, ADM2, USP28, COPA, DACH2, ZFYVE28, CFAP99, CASZ1, GPR12, CRIP2, IGFBP5, EIF3K, KCNA1, PSMB6,
UCKL1, FAR2, CATSPER1, ZIM2, PEG3, CDK13, ARHGAP9, ARPC5, DRAM2, KIAA2013, FERMT2, CSTB, TMEM248, ZNF454, PUM2, TMEM132B, DLGAP4, LZTS1, HCK, NOL9, ALPK3, POLE3, TFB2M, CNST, TCF20,
MSH5, GIGYF1, TIMM13, LAP3, RAB15, FAM168A, PCOLCE2, SRMS, SKI, PRKAA1, G0S2, PITPNM1, ANKRD29, FBXO42, PLXNB1, NARS1, MYPOP, NSMF, EZH2, ANKLE1, SFT2D1, LRP12, CGB2, GPER1, AKR1B10,
FADD, GPX1, UNC119, PKMYT1, PLK2, XPNPEP2, RPN1, TREH, PNKP, GTF2H2, STARD7, LGI2, SWAP70, EFNA1, DDX39A, TYK2, NAPRT, SORT1, A4GALT, SLC25A43, MTFP1, SLC5A7, ATP1B2, SUPV3L1, KCTD17,
CXCR1, LMBR1L, HES2, ESPN, PLSCR4, DCAF11, STAT2, MRC2, ZNF202, FBXL18, CHCHD1, KIF5B, MAST3, HOXC8, HSD3B7, IQCN, ERGIC1, ZKSCAN5, BRD3, PRSS21, FUS, GABPB1, SLC2A5, THEMIS2, CA7,
ULBP2, KCNN1, LGR4, MCRIP2, EXOC7, CTSF, FAM90A26, CHRNA3, SAXO2, EFL1, MUSK, ARPC3, ASCC2, TBC1D16, PIGBOS1, PRAMEF11, PRAMEF6, PRAMEF26, OTULIN-DT, BARX1, PDZD4, POLR3A, PTGR1, LRRC37A3, NHEJ1,
FBXW11, ZDHHC14, PRXL2B, GJD3, DIAPH1, COPS2, GALK2, ANOS1, SLC25A13, SMARCC1, CFAP100, GAST, NLGN2, GRIA2, MICB, TEP1, AMER2, ATP5MG, DRG2, ZNF418, FLNB, DYNLT3, CCNE1, SORD, KCNJ4,
PLP2, RAD51, ATP7B, CEP95, RASAL2, KIF17, GPR62, FLII, TMEM235, AADAT, ZNF644, PTX3, ZNF768, RTN4RL2, MTNAP1, GABRB1, GABRA4, ONECUT3, DLK2, SLC22A5, BYSL, MED20, PAIP2, SSBP4, NUDT5,
TBL1XR1, YPEL1, TRIM74, EPS15, TMEM183A, RASSF2, MZT2B, VWA3B, SCUBE3, DUS1L, PROSER1, CCDC86, MEIOSIN, ZNF784, CDH22, SPOCK2, STXBP2, ECSIT, GATA5, SACK1F, KRT73, SLC17A5, ALKBH4, LRWD1, TRIM41,
ZSCAN30, KIAA1549L, DRC2, CHKA, HSF1, TBC1D10C, CHAMP1, MBD5, DNAH8, TMX2, GCFC2, HERC4, IFNGR1, BAG5, COA8, RFWD3, MOSPD1, LRP6, TMEM88, SHCBP1L, CEP19, MOB3B, NDST3, E2F7, RRAD,
SMOX, ALKBH7, TNFSF4, MAPKAPK2, SF3A2, PSMD3, MAJIN, TIPE2, TNFAIP8L2-SCNM1, ATAD2B, UBXN2A, SURF4, STKLD1, SLC39A11, SPMAP1, IQSEC1, ERRFI1, SCCPDH, GLG1, ZFTRAF1, GAS6, RAD54L2, DEFB123, TPTEP2-CSNK1E, ARL8A,
BHLHA9, ADGRA1, ZSCAN12, MAP2K6, IL2RB, AGO2, UBE2I, PNMA6E, EDEM3, SMAD7, DCAF12, SNRPD2, WAS, ZC3H3, ELAPOR1, OR13H1, PDF, SYNGR2, ZNF697, CHCHD4, BCAS4, CREBBP, TMF1, VASN, DGKG,
CRELD2, GUCY1A2, ELOF1, RGS12, SDF2, SUPT6H, TUBGCP3, MED25, UBE2S, TUBB2A, ZNF787, CDK2, ERP44, LIN7A, DLGAP1, APOBR, U2AF2, ASF1B, BRCC3, ERVH48-1, SLC35B3, L2HGDH, DMAC2L, VCP, KRT84,
MAGEA4, ZNF646, NUDT7, ALX1, AHCTF1, TBC1D2, VDAC1, P2RX4, SLC1A6, SNTA1, CLEC4C, WDR86, TRIM7, MROH8, SEPTIN9, MT1H, ODAD1, PLEKHG2, ICA1, SLC26A11, SERPINF1, PRR13, ACAN, TIMM22, POLD4,
DUSP10, KLHL13, TMEM216, HBA1, HBA2, CNGA4, FHIP1B, KMT2C, IGSF9B, GPCPD1, TP53I11, UBA52, GAA, VHL, VDAC2, ISL2, RNF26, PIK3R4, RBM25, TMBIM1, PALS1, ZHX1, BCL11B, KMT2B, TJP2,
TMPPE, GLB1, ICAM2, TPM1, CCDC106, PLK4, GRINA, PCP2, ISG20L2, METTL25B, CELA2A, LMO2, HRAS, ALKBH6, FOXD3, WBP4, ATP4A, RHOG, SNAPC4, BICRA, RAB11FIP2, SHANK1, TMED8, SAMD15, CDK5R2,
ELOVL2, SAFB2, PTPRN2, STK25, UNC13A, EDF1, KDM5C, CTTNBP2, RFX8, RADIL, GALR1, HSD17B12, ZNF32, APBA1, TOMM5, ZW10, RALB, GMPR, TMEM131L, SEC11A, TSHZ3, P2RX5, CHST2, AXDND1, RTN1,
TCF3, SMAD9, ZNF239, AZIN1, PRKDC, MCM4, MLXIPL, AMDHD2, GLTPD2, KIF21B, FZD5, SNAPC2, ADAT3, CEL, MRGBP, IGDCC3, SEZ6L, SNX29, TTC28, FGFR1, PLVAP, SENP7, GMEB1, INSYN2A, ERICH5,
HMGA1, OCA2, GUSB, POLG2, BEND3, MEGF6, HMCES, ZNF343, SRL, HDAC10, C3, CCDC88C, KCNK13, JPH4, EPHA5, GALK1, LOC102724560, CHCHD7, ZSCAN22, ZNF442, PHLDA3, H2AZ1, SLC22A16, HNRNPAB, ZNF99,
BMP7, CCDC97, MMP12, MUC2, PPIAP39, SOCS1, CDPF1, SMPD2, CIB3, RNF185, PHKA2, OSBP, PRKX, ZNF680, STX18, AAMP, CLEC18C, LRRC41, SEC16A, CNOT12, MYOZ3, TMED10, LRRFIP1, FCER2, DCUN1D3,
ERI2, ARHGEF16, GPATCH1, SNTB1, EFHC1, AP3D1, ATRNL1, DUS4L-BCAP29, ANKRD30BL, NLGN3, TMUB2, GALNT18, MIER3, EPX, ASB13, ZNF3, STK26, INHBA, NOTCH4, HIPK2, GOLT1A, PTGIR, PRG2, DKK1, BTBD16,
MT3, UBXN6, GDPD5, DNMT3A, CNOT6L, GTF3C5, TIAL1, CCL1, GRAMD1C, LRATD2, ANKRD63, LETM1, ZNF394, ACVR1C, TBC1D3I, MPLKIP, NKD1, NSMCE4A, ANKRD13C, RAPGEF2, MPP3, C2CD2, PCBP1, PHIP, ITGB4,
CDH2, DOK6, TTC38, TMEM160, MIPEP, IL10RA, KIRREL2, SRRM5, PCDHA4, PPIC, CCNB1, PRLH, MOGAT1, THUMPD3, RTEL1, STMN3, LRRK1, ZNF813, HIRIP3, PYCARD, SLC25A17, IDH3G, SEC14L3, ATP6V1H, PAPOLG,
OSBPL1A, SHISA8, SLC38A11, NPAP1, MYL7, DIP2A, ZC3H6, TRIM35, PTK2B, ELAC2, EMD, STX16, SNX32, KCNT1, MMADHC, OGFOD1, MAP2K1, TIPIN, PIM3, SLC12A5, DMTF1, MT1M, PNPLA3, PEX14, ATMIN,
SYCP2, CKB, DNAJA3, ZBTB8B, GIPC3, KIF16B, E2F1, AP1G2, MT1G, NCKAP1, CFAP96, LYRM1, SCARF2, ASIC1, NBPF10, STAM2, N4BP2L1, SLC12A7, SGO2, CFAP276, ARMCX6, MRPL38, KCNA7, ATP6V0A2, CNRIP1,
ELOVL7, TDRD15, MAGEC2, BLOC1S1, SLC7A9, BARD1, RGL4, ZFR, RSL24D1, CYP4F2, AGTPBP1, PORCN, EVL, EBF2, SRCIN1, MDH2, MICU1, PGAP3, VOPP1, EIF5A2, CEBPG, TSPAN10, PMPCB, CARMIL1, NLGN4X,
TMTC1, AAR2, TIMM9, ZNF724, INPPL1, LTA, NKAIN3, OTX1, CBX3, FBXL20, OAZ1, JSRP1, CARTPT, KRT37, SNX33, IRX5, NELFCD, CENPVL2, ANKHD1-EIF4EBP3, TMC7, KDM6A, NVL, RAB8A, PLPBP, TEKTL1,
PDXK, TCEAL5, TRERF1, SLC4A2, NFE2L2, PLA2G7, TTC6, SOX3, PIF1, RPL7, MYBL2, CDK11B, NR4A2, MN1, QARS1, DCAF8, STEAP1B, AMER1, MUC16, CERS3, IRX2, YJU2B, PALM3, SLC4A11, GNPTG,
RAPGEF1, TRMT10B, GPBAR1, LUZP2, SLC29A2, MS4A15, MOSPD2, RECQL4, SPACA9, MTRES1, METRNL, DIPK1A, FBXO48, APLF, UNC5CL, VIPR2, CISD1, TTLL6, PPDPF, GNG11, PIK3R6, ZPR1, SPDYC, MTERF1, IZUMO1,
HDHD2, HSPH1, COMP, ATAT1, CBL, TIMM23, TIMM23B, TXN2, NR3C2, MCIDAS, FOXP4, PRSS12, ZNF607, CRTC2, XAB2, PET100, TRIP6, FAM187B, TSPYL5, CATSPERZ, CTCFL, POU2F2, MCC, SYNCRIP, TMX3,
CCDC102B, CD151, SYNDIG1L, FOXL1, NDUFA11, NID1, KCNH2, ZNF566, RARRES1, CHRNB2, PCSK7, UQCC5, GCHFR, FGF18, PLA2G4F, NBEAL2, CAMK1D, SYNJ2, ACD, THSD7B, DCUN1D5, ATP6V0A4, CUL3, GOLM2, ART3,
GPR155, MAGEA8, ASIC4, VPS25, ZNF723, TOX, FOXC1, TIMM10, TCF25, UBTF, HOOK1, SPA17, TUG1, MORC2, NDC1, EGFL7, IGLL1, CLIP2, CORO1B, RP9, GPR153, NARS2, SP140L, UAP1, LEP,
DAB2IP, PANX2, ZC3H8, TMEM132D, CMC4, ZNF146, TRPC4AP, USP51, FRY, EHD2, IL1RAPL1, BACH2, DHX58, USP27X, PSTPIP2, PIK3R1, CD300E, ZNF775, SF3B3, COG4, MLEC, POLDIP2, VMA12, ALDH5A1, LSM5,
AVL9, RTN4RL1, TSC22D4, NEXMIF, COL8A2, QTGAL, CASKIN2, PGAM2, GLB1L2, LHFPL3, DGKZ, RABL2B, TTC19, ZSWIM7, CCDC197, SLC39A7, BARX2, MX1, BHLHE23, IL27, CHST10, TBC1D10A, TOX3, RILPL1, RACK1,
ERICH3, KIF4A, DPYSL3, GLYR1, ABO, EFHD2, SRGAP1, RBM11, ZNF208, AKIP1, NEFH, CTTN, YAP1, COL4A1, SFMBT2, SOBP, CD248, SYT15B, ANKRD31, CDKL4, CPEB2, CPSF4L, ZNF732, SPIRE2, ACOT11,
TWSG1, GPATCH4, KLF15, LMTK1, PVALEF, SLC25A30, STX8, CFAP52, SYTL4, EEA1, DHDDS, EFNB2, ANO8, ABHD15, C1QTNF6, ADGRL3, HKDC1, ZNF808, SIRT4, ARHGEF35, CNOT6, PPM1M, MIEF2, IER2, STX10,
POPDC3, ALCAM, YPEL2, EEF1AKMT2, CAPN1, PLA2G12B, TAPBP, HIF1A, SACK1H, CBY1, DMBX1, SLC26A8, TMEM62, CRYBG2, PPIL2, SHISA9, PRTG, DNMT3B, FZD10, MAP3K12, RAP1GDS1, KPNA2, WWC1, GPR78, RNFT1-DT,
AK1, MAEA, MXRA8, CHRM4, ADRA2C, GABRG3, C8G, PDPK1, FAM81A, DDX59, APCDD1, INSYN1, WFDC2, KHDC1L, ZNF350, KLHDC2, ZDHHC11, FRYL, EIF4E, RNF181, H3C13, NBR1, BRCA1, ACE, ENDOD1,
ADGRG6, FLOT1, PCYT1A, KDF1, KIF26A, CTXN1, BBS7, SEBOX, PHF21B, LSM2, PIEZO2, EIF5AL1, CDK2AP1, SAMD13, NCAPG2, AK3, TAMALIN, ADAMTSL4, CACNA1B, CRYBA2, GDF6, TMED7-TICAM2, CNGA3, FAM78A, DYNLT2B,
TMEM184A, PURG, WRN, PIK3CA, HNRNPUL2, ZNF367, LRTM1, ZER1, PDRG1, SGTB, PTPN3, PALM2AKAP2, CHEK2, ARL9, TINF2, FREY1, PPP6C, MKRN1, SCN3B, RFX5, LIMK1, TBX6, AOPEP, DOK4, MRPS5,
OSER1, ZNF500, CIB2, TCF7L1, IDH3A, CFAP95, PRPH2, SELENOO, BOK, MRPL14, ARRDC1, NYAP1, HTR6, TMEM266, GFER, NOXO1, COL21A1, PAQR7, LHCGR, SPATA17, MPRIP, SNTG2, PRKCQ, KRCC1, NSMCE1,
HTR1D, DCTD, PLCB2, FAM149A, MACROD2, ADAM9, TM2D2, SLC6A3, TTPA, ZCCHC24, RMP64, TIE1, TMEM150C, TEX30, EDIL3, ECH1, DTX1, FKRP, ERO1A, PEPD, CYTH1, DENND1A, CHRNB3, ZNF436, PRAG1,
JAK1, DGAT1, FAM25G, NUP210, ETFDH, COPB1, ELOVL1, AKIRIN1, SOAT1, THAP2, HSPA8, SLC7A3, SLC2A4, ADCY4, GGPS1, BTBD7, ZFAND4, RPP40, CRY1, ZSCAN29, ASB6, TRIM52, B3GNT9, SPANXN1, MEIS3,
SH3GL1, GMIP, OR2Y1, BCL7B, TMEM98, CLCF1, GNA15, FGF4, TMEM171, SSU72, ADAMTSL4-AS2, PBX3, HABP4, DRC4, CLEC18A, FOXP1, H2AB2, RUMY3, SRGAP2C, UBE2J2, ZNF285, GORASP1, RBMY1D, ESRRG, UBA6,
GAS1, ZNF628, NCF2, KCNQ5, PDE10A, S100A9, FAM90A22, GALC, ATF5, SLITRK4, GAD1, TEAD4, CEMIP, ATOH1, IL13, GUCA2B, CENPU, DHH, TMEM18, RNF149, FOXK1, DESI2, CYRIA, KIF13A, IGF1R,
PDE4A, SLC38A2, EPB41, PHYKPL, PTH2, ARHGAP1, RFPL2, XPNPEP3, LCT, LBR, RBM42, EXOC5, AP5M1, SDHD, TIMM8B, ITGB1BP1, JAKMIP2, ARL6IP1, IER3, TAF1, SGCZ, SLC35A2, ZDHHC4, ITSN2, TMCC3,
NIP7, LRRC4B, CDK19, MCM3, SLC25A37, FGFR2, NEMP1, TMEM276, FAM227A, IRF2, POLE4, DLGAP5, SYT4, TRA2A, EIF3J, ZNF251, MMP16, ARHGAP32, ADCY6, KRTAP5-4, ZNF320, KIAA1958, PPAN-P2RY11, ANGPTL6, SH3TC2,
HCFC1, CIMAP3, TMTC4, PRAMEF19, PRAMEF18, B3GNT2, SYT13, MSRB1, FBLIM1, HACD1, ATP6V1B2, TRPC5, RTL4, EAF1, ZBTB12, NIPAL2, PRPF6, SYNRG, OGA, ATP1A4, SMIM5, LRCOL1, TAF7L, PPP1R3C, SELENOW

Set: ZNF524
zinc finger protein 524.  (NCBI Entrez Gene Database, 147807)
Link: https://ncbi.nlm.nih.gov/gene/147807
